Organism: Mus musculus
Source: Mouse Genome Informatics, Mammalian Phenotype annotations of single-gene genotypes

Genes whose perturbation gives this phenotype (12):
- Son (Son DNA binding protein): Son<em1.1Bcgen>/Son<+> PMID:38290089
- Chrna7 (cholinergic receptor, nicotinic, alpha polypeptide 7): Chrna7<tm1Bay>/Chrna7<tm1Bay> PMID:16923147
- Itm2b (integral membrane protein 2B): Itm2b<tm3.1Ldad>/Itm2b<tm3.1Ldad> PMID:21048150; Itm2b<tm1.1Ldad>/Itm2b<+> PMID:21098268; Itm2b<tm2.1Ldad>/Itm2b<+> PMID:21098268
- Camk2a (calcium/calmodulin-dependent protein kinase II alpha): Camk2a<tm1Sva>/Camk2a<+> PMID:18803808
- Ldlr (low density lipoprotein receptor): Ldlr<tm1Her>/Ldlr<tm1Her> PMID:18410513
- Slc6a1 (solute carrier family 6 (neurotransmitter transporter, GABA), member 1): Slc6a1<tm1Mlit>/Slc6a1<tm1Mlit> PMID:23922840
- Rnf13 (ring finger protein 13): Rnf13<tm1.1Xgao>/Rnf13<tm1.1Xgao> PMID:22890573
- Rtl4 (retrotransposon Gag like 4): Rtl4<tm1.1Fuis>/Rtl4<tm1.1Fuis> PMID:26402067
- Thoc2 (THO complex 2): Thoc2<em1Gecz>/Y PMID:38331934
- Hprt1 (hypoxanthine phosphoribosyltransferase 1): Hprt1<tm5(Camk2a-BACE1)Geno>/Y PMID:25100603; Hprt1<tm5(Camk2a-BACE1)Geno>/Hprt1<tm5(Camk2a-BACE1)Geno> PMID:25100603
- Dlg4 (discs large MAGUK scaffold protein 4): Dlg4<tm1.1Tdoi>/Dlg4<tm1.1Tdoi> PMID:23268962
- Frrs1l (ferric-chelate reductase 1 like): Frrs1l<tm1b(EUCOMM)Hmgu>/Frrs1l<tm1b(EUCOMM)Hmgu> PMID:30692144

Phenotype: impaired spatial working memory
impaired ability to spontaneously process spatial location information in order to navigate or perform other behavior using such location cues, without previous encounters or training at that location
Identifier: MP:0014370
Synonyms: decreased spatial working memory; reduced spatial working memory; spatial working memory deficit
Parent terms: is a abnormal spatial working memory
